Structure: intermediate neuronal progenitor
Species: Drosophila melanogaster
Database: Alliance of Genome Resources curated wild-type expression
Description: Progeny of a type II neuroblast that can divide asymmetrically to generate ganglion mother cells (GMCs) and maintain itself (Bayraktar et al., 2010, Viktorin et al., 2011). Each GMC cell further divides to produce a pair of neurons, glia or mixed neuronal/glial progeny (Bayraktar et al., 2010, Viktorin et al., 2011). Each progenitor produces approximately 6 GMCs (Walsh and Doe, 2017).
Identifier: FBbt:00100738
Synonyms: INP; intermediate neural progenitor; intermediate progenitor; secondary neuroblast; TA secondary neuroblast; TA-GMC
Parent terms: is a somatic stem cell; is a anterior ectoderm derivative

Genes expressed here (8):
- cas (castor): (second instar larval stage, immunohistochemistry) PMID:23468593
- dpn (deadpan): (larval stage, immunohistochemistry) PMID:24630726
- erm (earmuff): (third instar larval stage, in situ reporter) PMID:21708145; (pupal stage P7, in situ reporter) PMID:21708145; 14 more
- ey (eyeless): (adult stage, in situ reporter) PMID:30706848
- gcm (glial cells missing): (wandering third instar larval stage, in situ reporter) PMID:21708145
- mir-ban (bantam): (larval stage, in situ reporter) PMID:28520736
- Pfdn2 (Prefoldin 2): (larval stage, immunohistochemistry) PMID:27025979
- pnt (pointed): (late third instar larval stage, in situ reporter) PMID:23056424; (embryonic stage 15, in situ reporter) PMID:29158446; 5 more
